# sperm head plasma membrane

Organism: Mus musculus
Source: Gene Ontology annotations
Aspect: cellular component
Evidence codes: IBA biological aspect of ancestor; IDA direct assay; ISO sequence orthology

The plasma membrane that is part of the head section of a sperm cell.

Genes annotated directly (9):
- Rho (rhodopsin): located in, IDA PMID:31924821
- Adam26a (ADAM metallopeptidase domain 26A): is active in, IBA | located in, IDA PMID:19129510
- Adam29 (a disintegrin and metallopeptidase domain 29): is active in, IBA | located in, IDA PMID:19129510
- Hsp90ab1 (heat shock protein 90 alpha (cytosolic), class B member 1): located in, ISO
- Adam6a (a disintegrin and metallopeptidase domain 6A): located in, IDA PMID:19129510
- Opn4 (opsin 4 (melanopsin)): located in, IDA PMID:31924821
- Adam4 (a disintegrin and metallopeptidase domain 4): located in, IDA PMID:19129510
- Adam24 (ADAM metallopeptidase domain 24): is active in, IBA | located in, IDA PMID:19129510
- Adam30 (a disintegrin and metallopeptidase domain 30): located in, IDA PMID:19129510

Genes annotated directly: is active in, IBA (9):
Adam1a, Adam1b, Adam20, Adam21, Adam25, Adam26b, Adam34l, Adam39, Adam6b

Identifier: GO:1990913
Parent terms: is a plasma membrane region; part of sperm head; part of sperm plasma membrane
